Organism: Candida parapsilosis CDC317
Source: Gene Ontology annotations
Aspect: biological process
Evidence codes: IEA electronic annotation

Genes annotated directly: acts upstream of or within, IEA (5):
FUN31, YAK1, CDC42, BEM1, CPAR2_504120

Further genes annotated to more specific terms (10):
- CAS4 (Cas4p)
- CBK1 (serine/threonine protein kinase)
- CDC28 (cyclin-dependent serine/threonine-protein kinase)
- CKA1 (casein kinase 2 catalytic subunit)
- CPAR2_108840 (putative serine/threonine protein kinase)
- CST20 (mitogen-activated protein kinase kinase kinase kinase)
- MOB2 (Mob2p)
- PKC1 (protein kinase C)
- RHO1 (Rho family GTPase)
- SOG2 (Sog2p)

GO term: regulation of establishment or maintenance of cell polarity
Any process that modulates the frequency, rate or extent of the specification, formation or maintenance of anisotropic intracellular organization or cell growth patterns.
Identifier: GO:0032878
Parent terms: is a regulation of cellular process
Regulates: regulates establishment or maintenance of cell polarity
Child terms with annotated genes: regulation of establishment or maintenance of bipolar cell polarity (8); regulation of establishment of cell polarity (2); regulation of establishment or maintenance of cell polarity regulating cell shape (9)
